Organism: Homo sapiens
Source: Enrichr library ARCHS4 Tissues
Set type: genes most highly and specifically expressed in a cell line or tissue across uniformly processed public RNA-seq samples
Resource: http://amp.pharm.mssm.edu/archs4

Genes (2312):
A2M, A4GALT, AACSP1, ABCA3, ABCB4, ABCC6P1, ABCC6P2, ABCG4, ABLIM1, ABRA, ABTB2, ACE2, ACHE, ACKR5, ACOT1, ACOX2, ACOX3, ACP4, ACSS3, ACTA1, ACTA2, ACTBL2, ACTC1, ACTN2, ACTN3,
ACVR1B, ADAM11, ADAM18, ADAM19, ADAM23, ADAMTS1, ADAMTS10, ADAMTS12, ADAMTS13, ADAMTS15, ADAMTS19, ADAMTS20, ADAMTS3, ADAMTS6, ADAMTS7, ADAMTS7P3, ADAMTS8, ADAMTS9, ADAMTSL1, ADAMTSL2, ADAMTSL4, ADAMTSL5, ADCK5, ADCY5, ADCY6,
ADCY8, ADGRA2, ADGRB2, ADGRD1, ADGRF4, ADGRG6, ADGRL2, ADGRL3, ADORA1, ADPRHL1, ADRA1B, ADRA2B, ADRA2C, ADSS1, AEBP1, AFAP1, AFAP1L1, AFF2, AFP, AGGF1P3, AGL, AGRN, AGT, AGTR2, AHNAK2,
AHSG, AIF1L, AJUBA, AK3P3, AK4, AKAP17BP, AKAP3, AKAP6, AKR7A2P1, ALDH4A1, ALDOC, ALK, ALPK2, ALPK3, ALX1, ALX3, ALX4, AMD1P3, AMER1, AMH, AMHR2, AMIGO1, AMOT, AMOTL2, ANGPTL7,
ANK2, ANKRD1, ANKRD18A, ANKRD30BL, ANKRD33B, ANKRD34A, ANKRD34C, ANKRD50, ANKRD52, ANKRD6, ANKRD61, ANKRD63, ANLN, ANO4, ANO5, ANOS1, ANTXR1, ANXA3, ANXA6, ANXA8, ANXA8L1, APBB1, APLP1, APOA1, APOA4,
APOBEC2, APOBEC4, APOE, AQP1, AQP10, ARHGAP10, ARHGAP23, ARHGAP31, ARHGAP39, ARHGAP42, ARHGAP6, ARHGEF10L, ARHGEF16, ARHGEF17, ARHGEF25, ARHGEF37, ARL4D, ARL5AP3, ARL5B, ARMCX1, ARMCX2, ARMCX6, ARSH, ARSI, ARSJ,
ART5, ARVCF, ASAP2, ASAP3, ASB10, ASB2, ASCL5, ASIC1, ASIC3, ASNSP3, ASPG, ASPNAT, ASS1, ASS1P10, ASXL3, ATAD3A, ATOH8, ATP11A, ATP13A3, ATP13A5, ATP1A3, ATP1B1P1, ATP1B4, ATP2A2, ATP2B4,
ATP5MF-PTCD1, ATP6V1G1P4, ATP6V1G2, ATP7B, ATP8A2P2, ATRNL1, AVEN, AXIN2, AZIN2, B3GNT9, B4GALNT3, B4GALNT4, B4GALT2, B4GAT1, BAG3, BAGE2, BAHCC1, BAK1, BAMBI, BANF1P2, BBC3, BBS10, BCAM, BCAR1, BCHE,
BCL9, BCL9L, BCO2, BDNF, BEND3P3, BFSP1, BIK, BMF, BMP1, BMP10, BMP2, BMP4, BMP5, BMP7, BMPER, BMPR1AP1, BNC1, BNIP3P40, BNIP3P8, BOK, BRINP1, BRINP3, BRSK1, BTBD18, BUB1,
C1GALT1P1, C1QL1, C1QTNF3-AMACR, C2CD4C, C3CER1, C4B_2, C7, CA9, CAB39L, CABLES2, CACFD1, CACHD1, CACNA1B, CACNA1C, CACNA1G, CACNA1H, CACNA1S, CACNA2D1, CACNA2D2, CACNB1, CACNB2, CACNG6, CADM4, CALR4P, CAMK2A,
CAMK2D, CAMSAP3, CAND2, CAP2, CAPN14, CAPN3, CAPN6, CAPN9, CASKIN1, CASKIN2, CASQ1, CASQ2, CASZ1, CAV1, CAV3, CAVIN1, CAVIN3, CAVIN4, CBARP, CBS, CBX2, CBX3P4, CBX8, CCDC102A, CCDC106,
CCDC121, CCDC141, CCDC144NL, CCDC150P1, CCDC160, CCDC183, CCDC3, CCDC33, CCDC60, CCDC63, CCDC74B, CCDC78, CCDC8, CCDC85A, CCDC85C, CCDC87, CCL27, CCN1, CCN2, CCN4, CCND1, CCNE1, CCNJL, CD276, CDC14B,
CDC25A, CDC34, CDC42BPB, CDC42BPG, CDC42EP3P1, CDC42EP5, CDH10, CDH11, CDH2, CDH24, CDH3, CDK14, CDK16, CDK3, CDK8, CDKL2, CDKN1A, CDKN2B, CEACAMP5, CEL, CEND1, CENPVL1, CENPVL3, CEP131, CEP170B,
CERS1, CES5AP1, CFAP144, CFAP46, CFAP58, CFAP77, CFC1, CFL1P3, CGB7, CGNL1, CHAC1, CHAD, CHCHD10, CHIAP3, CHIC1, CHPF, CHRM2, CHRM4, CHRNA3, CHRNG, CHST1, CHST10, CHST3, CHSY3, CIB2,
CIB4, CICP3, CILP2, CIMAP1A, CIMAP3, CITED4, CKM, CKMT2, CLCN4, CLCN5, CLCNKA, CLCNKB, CLDN1, CLDN20, CLDN6, CLDN9, CLEC2A, CLGN, CLIC4, CLIC5, CLSTN2, CLTCL1, CLTRN, CLUHP10, CMKLR2,
CMTM4, CMTM5, CMYA5, CNN1, CNOT11, CNOT12, CNTFR, CNTN5, CNTNAP1, CNTNAP3P2, COL11A1, COL11A2, COL12A1, COL13A1, COL14A1, COL16A1, COL18A1, COL1A1, COL1A2, COL21A1, COL22A1, COL23A1, COL25A1, COL26A1, COL2A1,
COL3A1, COL4A1, COL4A2, COL4A5, COL4A6, COL5A1, COL5A2, COL6A1, COL6A2, COL6A4P2, COL6A6, COL7A1, COL9A1, COL9A3, COLEC10, COLGALT2, COLQ, COPZ2, COQ10BP2, CORIN, CORO6, CORT, COX6A2, COX6CP13, COX7A2P1,
COX8C, CPA1, CPE, CPLANE2, CPNE5, CPS1, CPSF1P1, CPXM1, CPZ, CRABP2, CRACD, CRACR2B, CRAT, CRB2, CRIP2, CRISPLD1, CROCCP4, CRYAB, CRYBB3, CRYBG3, CSDC2, CSNK1A1P1, CSPG4, CSPG4P10, CSPG4P11,
CSPG5, CSRNP3, CSRP2, CSRP3, CST5, CT62, CTAGE3P, CTBP2P7, CTBP2P8, CTF2P, CTIF, CTNNA3, CTNNBIP1, CTNND2, CTSV, CTTNBP2, CTXN1, CUEDC1, CUL7, CUX2, CXCL12, CXXC4, CYCSP10, CYMP, CYP11A1,
CYP1A1, CYP2A6, CYP2A7, CYP2G1P, CYP2J2, CYP2T1P, CYP39A1, CYP4A22, CYP7B1, CYSRT1, DAB1, DAB2IP, DACT1, DACT2, DAG1, DAPK3, DBIL5P, DBN1, DCAF12L2, DCBLD2, DCDC2B, DCHS1, DCLK2, DCST2, DDI1,
DDI2, DDIT4L, DDN, DDR1, DDTP1, DENND5B, DEPDC1, DES, DGKI, DGKK, DHDH, DHRS7C, DIO3, DIP2C, DIPK1B, DIRAS3, DIXDC1, DKK1, DKK3, DKKL1, DLAT, DLG3, DLG4, DLK1, DMD,
DMPK, DMRTA1, DNAAF3, DNAH10, DNAI1, DNAI3, DNAJB2, DNAJB5, DNAJC5G, DNAJC6, DNALI1, DNASE1L2, DNM1P47, DOC2GP, DOK4, DOK6, DOK7, DPF3, DPP3P2, DPY19L1P2, DPY19L2, DPY19L2P1, DPY19L2P3, DPY19L2P4, DPY19L2P5,
DPYSL3, DPYSL4, DRC11, DRD1, DRD2, DRD4, DRP2, DSC2, DSG2, DSP, DUSP13B, DUSP14, DUSP15, DUSP26, DUSP29, DUSP8P1, DUSP8P5, DUSP9, DUTP7, DYNC1I1, DYRK1B, DYRK2, DYRK3, DYSF, DZIP1L,
E2F8, EBF4, ECEL1, ECI1, EDA, EDA2R, EDDM3A, EDDM3B, EDIL3, EDN2, EDNRA, EEF1A2, EFEMP2, EFHD1, EFNA1, EFNA2, EFNA3, EFNA4, EFNB1, EFNB2, EFNB3, EFS, EGF, EGFEM1P, EGLN3,
EHD3, EID2, EIF3KP1, EIF4HP2, ELAPOR2, ELFN1, ELOA2, ELOA3BP, ELOA3DP, ELOA3P, ELOVL4, EMC10, EMILIN2, ENDOG, ENO1P2, ENO3, ENPP7P1, ENPP7P12, ENTREP1, ENTREP2, EPB41L1, EPB41L3, EPB41L5, EPHA2, EPHA3,
EPHA4, EPHA7, EPHA8, EPHB3, EPN3, EPOR, EPPK1, ERBB2, ERBB4, ERC2, ERF, ERICH2, ERICH5, ERVV-1, ERVV-2, ESPNL, ESRRA, ESRRB, ESRRG, ETNK2, ETV1, EVC, EVI5L, EXOC6B, EXT1,
EXTL1, EYA4, F10, F7, FABP3, FAM110C, FAM131C, FAM133A, FAM13C, FAM151A, FAM171A1, FAM171A2, FAM186B, FAM201B, FAM218A, FAM222A, FAM27E3, FAM43B, FAM47E-STBD1, FAM78A, FAM81A, FAR2P4, FAT1, FAT3, FAT4,
FBLIM1, FBLN2, FBN2, FBN3, FBP2, FBXL19, FBXL22, FBXL7, FBXO10, FBXO2, FBXO32, FBXO40, FDXR, FERMT1, FERMT2, FGA, FGB, FGD1, FGD6, FGF1, FGF10, FGF11, FGF16, FGF18, FGF9,
FGFR3, FGFRL1, FGG, FHIP1A, FHL2, FHOD3, FIBCD1, FIBIN, FIGN, FIGNL2, FILIP1, FITM1, FKBP10, FLNC, FLRT3, FN1, FNDC10, FNDC4, FNDC5, FOLR1, FOXC1, FOXC2, FOXO3B, FOXO6, FPGT-TNNI3K,
FRAS1, FREM1, FREM2, FRMD3, FRMD5, FRMPD2, FRMPD4, FRZB, FSBP, FSCN1, FSCN1P1, FSCN2, FSD2, FSHR, FST, FSTL1, FSTL3, FTCD, FUT5, FXYD1, FXYD6, FYCO1, FZD1, FZD2, FZD4,
FZD6, FZD7, FZD8, FZD9, GAB1, GABRB1, GABRB2, GABRE, GABRR2, GADD45G, GAL3ST3, GALNT13, GALNT17, GALNT18, GALNT5, GALNT8, GAPDHP42, GAPDHS, GAREM1, GARIN5A, GAS1, GAS2L1P2, GAS6, GASK1B, GATA4,
GATA5, GATA6, GBE1, GBX1, GCAT, GCK, GCNT2P1, GCOM1, GDF1, GDF10, GDF2, GDF6, GEM, GFPT2, GFRA3, GFY, GGN, GGT2P, GGT3P, GGT7, GHRH, GIPC1, GJA1, GJA3, GJA5,
GJD3, GLI2, GLI3, GLIS2, GLRB, GLTPD2, GNB3, GNG12, GNG8, GNRH2, GOLGA2P10, GOLGA2P3Y, GOLGA2P7, GOLGA8T, GOT1, GPC1, GPC2, GPC3, GPC4, GPC6, GPR135, GPR143, GPR153, GPR158, GPR162,
GPR17, GPR20, GPR37, GPR39, GPR50, GPR61, GPR78, GPR87, GPRASP2, GPRC5C, GPRIN3, GPSM1, GPX5, GPX8, GRB14, GRB7, GREB1L, GRID1, GRIK5, GRIN2D, GRIP1, GRM8, GTF2F2P1, GUCA1B, GUCY1A1,
GUCY1A2, GXYLT2, GYG2, GYS1, H1-9P, H2AC13, H2AC4, H2AC8, H2BC10, H2BC11, H2BC17, H2BC21, H2BC7, H2BC9, H2BW2, H3-4, H3C13, H3C14, H3C15, H3C2, H3C6, H3C7, H3C8, H4C1, H4C2,
H4C4, H4C6, HABP4, HACD1, HAGHL, HAND1, HAND2, HAPLN1, HAPLN2, HAPLN4, HAS2, HASPIN, HBEGF, HCG22, HCN1, HCN2, HCN4, HDAC11, HDAC1P2, HDAC5, HECTD2, HEG1, HEPH, HES4, HES7,
HEY2, HFM1, HGFAC, HHAT, HHATL, HIC2, HID1, HIPK4, HIRA, HJV, HK1, HMCN1, HMGA2, HMGB1P41, HMGB3P14, HMGB3P9, HMGCLL1, HMGN2P19, HNRNPA1P29, HNRNPA1P66, HNRNPA3P9, HOMER1, HOXB1, HOXB2, HOXB3,
HOXB4, HRC, HS2ST1, HS3ST3A1, HS3ST5, HS6ST2, HSD17B1P1, HSFX1, HSPA12A, HSPB1, HSPB1P1, HSPB2, HSPB3, HSPB7, HSPB8, HSPD1P11, HSPG2, HTR1B, HTR4, HTRA1, HYAL2, ICAM5, IER5L, IFNA20P, IFNLR1,
IFT140, IFT70A, IGDCC3, IGDCC4, IGF2, IGF2BP1, IGF2BP2, IGF2BP3, IGFBP2, IGFBP3, IGFBP5, IGFBPL1, IGLV5-52, IGSF3, IGSF5, IGSF9, IGSF9B, IL11RA, IL17B, IL17D, IL1RAPL2, IL25, ILDR2, IMPDH1P6, IMPG1,
INHA, INHBA, INPP5A, INPP5J, INPPL1, INSRR, INTS6L, IP6K3, IQCH, IQUB, IRF2BP1, IRS1, IRX1, IRX3, IRX4, IRX5, IRX6, ISL1, ISOC1, ISOC2, ISY1-RAB43, ISYNA1, ITGA3, ITGA7, ITGA9,
ITGAV, ITGB1BP2, ITGB3, ITGB5, ITGB6, ITLN1, ITPKC, JADE3, JAG1, JAG2, JCAD, JPH1, JPH2, JPH3, JUP, KANK4, KARS1P2, KAZALD1, KBTBD13, KCNA4, KCNA5, KCNC3, KCNE2, KCNH2, KCNH7,
KCNIP2, KCNIP4, KCNJ12, KCNJ4, KCNJ5, KCNJ8, KCNK13, KCNMB4, KCNN2, KCNQ1, KCNQ5, KCTD15, KCTD17, KCTD9P4, KDELR3, KDM6A, KDR, KEL, KIF13A, KIF1A, KIF20A, KIF26A, KIF26B, KIF28P, KIF7,
KIFAP3, KIFC1, KIFC2, KIRREL1, KISS1, KLC2, KLF2P1, KLHDC8B, KLHDC9, KLHL10, KLHL11, KLHL13, KLHL14, KLHL17, KLHL22, KLHL25, KLHL2P1, KLHL30, KLHL31, KLHL38, KLHL4, KLHL41, KLRF2, KNDC1, KRABD3,
KREMEN2, KRR1P1, KRT18, KRT18P5, KRT18P60, KRT19, KRT8, KRT80, KRT8P24, KRT8P3, KRT8P46, KRTAP5-1, LAD1, LAGE3P1, LAMA1, LAMA2, LAMA4, LAMA5, LAMB1, LAMB2, LAMC1, LAPTM4B, LARP6, LBH, LCA5,
LCN1, LCN9, LDB1, LDB3, LEFTY2, LENEP, LGI2, LGI4, LGR4, LHFPL1, LHFPL6, LHX1, LHX8, LIFR, LIMS2, LIMS4, LIN28B, LIN7A, LIN9, LINGO1, LIPT2, LIX1, LLGL1, LMO4, LMO7,
LMOD1, LMOD2, LNP1, LOC102723475, LOX, LOXL1, LOXL2, LOXL4, LPAR3, LRATD2, LRCH2, LRFN1, LRFN4, LRFN5, LRIG3, LRP3, LRP4, LRP5, LRRC10, LRRC14B, LRRC17, LRRC20, LRRC24, LRRC37A15P, LRRC39,
LRRC4B, LRRC53, LRRC71, LRRC73, LRRC75B, LRRN4, LRRTM1, LRRTM3, LSM12P1, LSMEM2, LTBP1, LUM, LYPD1, LYPD6, LYPD6B, LYZL4, LZTS2, MAB21L2, MACROD1, MACROH2A2, MAFK, MAGEA12, MAGEA4, MAGED4B, MAGEF1,
MAGEL2, MAMDC4, MAMSTR, MAN1A2P1, MAP10, MAP1A, MAP6D1, MAP9, MAPK15, MAPK4, MAPK8IP3, MAPRE3, MARCHF10, MARCHF11, MARCHF3, MARK1, MARVELD1, MASP1, MAST2, MAT1A, MATCAP1, MATCAP2, MATN2, MATN3, MB,
MCC, MCFD2P1, MDFI, MDGA2, MDK, MEF2A, MEGF6, MEGF8, MEIS2, MEIS3, MEIS3P1, MEIS3P2, MELTF, MESTP1, METRN, METTL21AP1, METTL24, MEX3A, MEX3B, MFAP2, MFAP4, MFGE8, MFN2, MGARP, MGAT3,
MGAT4B, MGAT5, MIB2, MICAL2, MICAL3, MID1, MID2, MINAR1, MIPEPP1, MIR1915HG, MITF, MLF1, MLIP, MMP11, MMP14, MMP15, MMP23A, MMP23B, MMP24, MN1, MNMIP1, MOCS1, MOXD1, MPP2, MPP3,
MPPED2, MPRIPP1, MRAP2, MRAS, MRC2, MROH5, MROH7-TTC4, MRPL37P1, MRPS21P9, MRPS36P4, MSRB3, MST1, MSX2, MTAPP1, MTAPP2, MTARC2, MTCL1, MTCO1P46, MTERF2, MTND2P23, MTSS2, MTUS2, MUPP, MXRA7, MXRA8,
MYADML2, MYBPC3, MYBPHL, MYCN, MYH10, MYH16, MYH6, MYH7, MYH7B, MYL2, MYL3, MYL4, MYL7, MYL9, MYLK3, MYO18A, MYO18B, MYO5B, MYOCD, MYOM1, MYOM2, MYOZ1, MYOZ2, MYPN, MYRF,
MYRFL, MYZAP, N4BP3, NAA11, NAALAD2, NACAD, NACC1, NAGS, NALF2, NAP1L3, NAT14, NAV1, NAV2, NCAM1, NCKAP5L, NCKIPSD, NCS1, NDN, NDNF, NDRG4, NDST1, NDUFA3P1, NDUFB5P1, NEBL, NECAB3,
NECAP1P2, NECTIN1, NECTIN2, NEK7, NEO1, NES, NETO1, NEURL1B, NEURL2, NEURL4, NEXN, NFATC4, NFKBIL1, NGF, NGFR, NIBAN2, NID1, NID2, NINL, NIPAL4, NIPSNAP3B, NKD2, NKX2-5, NKX3-2, NLGN1,
NLRP14, NME5, NMRK2, NOS1AP, NOTUM, NPAS1, NPAS4, NPHP3-ACAD11, NPNT, NPPA, NPPB, NPTXR, NPY1R, NPY4R, NPY4R2, NPY6RP, NR2F6, NRAP, NRBP2, NREP, NRG2, NRK, NRSN2, NRTN, NT5DC2,
NT5M, NTF3, NTF4, NTMT2, NTN1, NTN3, NUAK1, NUDT11, NUDT19P3, NUDT4, NUDT4B, NUDT4P2, NUDT8, NUP62CL, NUTM2A, NUTM2B, NUTM2D, NUTM2F, NUTM2G, NXN, NXPE2, NXPH2, NXPH3, NXPH4, NYAP1,
NYNRIN, OBP2A, OBSCN, OBSL1, OCRL, ODAD4, ODAM, OFD1P17, OGDHL, OIT3, OLFM5P, OLFML2A, OOSP1, OPLAH, OPN4, OR10AB1P, OR13E1P, OR13J1, OR2C3, OR2H2, OR51B4, OR51Q1, OR52B5P, OR52B6, OR52D1,
OR52H1, OR52H2P, OR52T1P, OR52V1P, OR5BK1P, OR6L1P, OR6L2P, OR7E12P, OR7E13P, OR7E14P, OR7E2P, OR7E7P, OSBP2, OSR1, OTOGL, OTUB2, OVCH2, P3H2, P3H3, PABPC4L, PABPC5, PACSIN1, PACSIN3, PADI1, PALLD,
PALM, PALM2AKAP2, PANK4, PAPPA, PAPPA2, PAQR6, PAQR9, PARD3, PARM1, PARS2, PARVA, PASD1, PBK, PBX2, PBX3, PCBP4, PCDH10, PCDH20, PCDH7, PCDHA1, PCDHA11, PCDHA12, PCDHA2, PCDHA3, PCDHA6,
PCDHA7, PCDHA8, PCDHAC1, PCDHAC2, PCDHB10, PCDHB12, PCDHB14, PCDHB15, PCDHB17P, PCDHB18P, PCDHB2, PCDHB3, PCDHB4, PCDHB5, PCDHB6, PCDHB7, PCDHB8, PCDHGA11, PCDHGB4, PCDHGB6, PCDHGB7, PCDHGB9P, PCDHGC4, PCSK4, PDCD6IPP1,
PDE10A, PDGFD, PDGFRA, PDK1, PDK2, PDK3, PDLIM1, PDLIM1P4, PDLIM3, PDLIM4, PDLIM5, PDLIM7, PDXP, PDYN, PDZRN3, PEG10, PENK, PERP, PFKM, PFKP, PFN1P6, PFN4, PGAM1P10, PGAM2, PGBD4P3,
PGM1, PGM5, PHACTR2P1, PHC1P1, PHETA1, PHF13, PHF21B, PHF24, PHKA1, PHLDA3, PHLDB2, PHOX2A, PITX2, PITX3, PKD1P1, PKDCC, PKDREJ, PKHD1L1, PKIA, PKMP3, PKP2, PLA2G3, PLAAT1, PLAC1, PLCB4,
PLCL1, PLCXD3, PLEKHA4, PLEKHA6, PLEKHA7, PLEKHA8, PLEKHG4B, PLEKHG5, PLK2, PLN, PLPP7, PLPPR3, PLS3, PLSCR5, PLXNA1, PLXNA2, PLXNA4, PLXNB2, PMEL, PNCK, PNMA3, PNMA8A, PNMA8B, PNMT, POFUT2,
POGLUT2, POLR2KP1, POPDC1, POPDC2, POPDC3, POSTN, POTEF, PPARGC1A, PPFIA3, PPFIA4, PPIC, PPIHP1, PPL, PPM1AP1, PPM1J, PPP1R12B, PPP1R13B, PPP1R14C, PPP1R1A, PPP1R1C, PPP1R26, PPP1R3A, PPP1R3B, PPP1R3C, PPP1R3F,
PPP2R3A, PPP2R3B, PRADC1, PRCD, PRDM11, PRDM16, PRDM6, PRDX2P3, PREP, PRICKLE1, PRICKLE2, PRIMA1, PRKAA2, PRKAB2, PRKAR2B, PRKCZ, PRKG1, PROB1, PROS1, PROSER2, PROX1, PRR13P1, PRR36, PRRG1, PRRT4,
PRRX1, PRSS35, PRSS42P, PRSS44P, PRSS45P, PRSS46P, PRSS48, PRSS50, PRTG, PRX, PSAPL1, PSD3, PSKH1, PSKH2, PSMD10P1, PTCHD3P2, PTCHD4, PTDSS2, PTGER3, PTGES2, PTGES3L-AARSD1, PTGFRN, PTH1R, PTH2, PTK7,
PTN, PTP4A3, PTPN13, PTPN21, PTPRD, PTPRK, PTPRM, PTPRQ, PTPRS, PTPRU, PURG, PVALEF, PWWP3B, PXDC1, PXDN, PYCR1, PYGB, PYGM, PYGO1, PYROXD2, QPRT, QRFPR, RAB11FIP3, RAB11FIP5, RAB15,
RAB23, RAB28P5, RAB3A, RAB3IL1, RAB40A, RAB6B, RAB9B, RAD51AP2, RADIL, RAG1, RAI1, RAI14, RANP4, RARB, RASD2, RASL10B, RASL11B, RASL12, RASSF8, RAVER2, RBFOX2, RBM20, RBM24, RBM38, RBM46,
RBP2, RBPMS, RBPMS2, RBPMS2P1, RCAN2, RCOR2, RD3L, REC114, REEP1, REEP2, REEP6, RELN, RFLNA, RGL1, RGS4, RGS5, RGS6, RGS7BP, RGS9BP, RHBDF1, RHBDL1, RHOBTB1, RHOBTB2, RHOBTB3, RHOD,
RHOQ, RIMBP3, RIMBP3C, RIMKLA, RIMS3, RIMS4, RIPK4, RNASEH1P1, RNF150, RNF180, RNF207, RNF208, RNF224, ROBO1, ROGDI, ROR1, ROR2, RPE65, RPL12P24, RPL12P30, RPL17P17, RPL17P19, RPL21P43, RPL39P40, RPL7AP10,
RPL7AP33, RPL7L1P10, RPL7P3, RPL9P16, RPS6KA2, RPS6P2, RPSAP33, RRAD, RRAS, RSL24D1P6, RSPO1, RSPO3, RSPO4, RTKN, RTL5, RTL8B, RTL9, RTN4RL1, RUNX1T1, RUSC2, RXRG, RYKP1, RYR2, S1PR1, SACK1B,
SALL2, SAMD11, SAMD11P1, SAMD4A, SAMTOR, SAP30, SBK2, SCAF1, SCAND3, SCARF2, SCMH1, SCN5A, SCNN1D, SCRIB, SCT, SCUBE3, SCX, SDC2, SDK1, SDK2, SDR9C7, SEMA3A, SEMA3D, SEMA3F, SEMA4G,
SEMA5A, SEMA5B, SEMA6C, SEMA6D, SENP3, SEPTIN10, SEPTIN5, SEPTIN8, SERPIND1, SERPINH1, SERPINI1, SERTM2, SESN2, SETP12, SFRP1, SFRP5, SGCA, SGCG, SH3BGR, SH3BP4, SH3BP5L, SH3D19, SH3GL1P2, SH3GL3, SH3PXD2A,
SH3PXD2B, SH3RF2, SHANK1, SHB, SHBG, SHC2, SHD, SHISA3, SHISA4, SHROOM2, SHROOM3, SIPA1L2, SIRT4, SIX5, SKIDA1, SLC10A5, SLC12A4, SLC16A1, SLC16A12, SLC16A8, SLC18A3, SLC20A2, SLC22A17, SLC22A23, SLC24A3,
SLC25A10, SLC25A12, SLC25A15, SLC25A23, SLC25A36P1, SLC25A39P1, SLC25A4, SLC26A9, SLC27A6, SLC28A1, SLC28A3, SLC29A2, SLC2A12, SLC2A3P4, SLC30A3, SLC33A2, SLC34A3, SLC35D3, SLC35E1P1, SLC35G3, SLC35G6, SLC38A3, SLC39A7, SLC41A1, SLC44A5,
SLC45A2, SLC4A2, SLC4A3, SLC5A1, SLC5A12, SLC6A13, SLC6A2, SLC6A21P, SLC6A8, SLC7A2, SLC7A4, SLC8A1, SLC9A3, SLC9C2, SLCO2A1, SLCO6A1, SLFNL1, SLIT2, SLIT3, SLN, SMAD6, SMAD7, SMARCA1, SMARCD3, SMCO1,
SMCO3, SMIM1, SMIM10L2A, SMIM10L2B, SMIM13, SMIM17, SMO, SMOC2, SMPX, SMTNL2, SMYD1, SMYD2, SNAP91, SNPH, SNRPGP15, SNRPGP3, SNTA1, SNX18P7, SNX18P8, SNX24, SNX7, SOBP, SOCS6, SOD3, SOHLH2,
SORBS2, SORCS1, SORCS2, SORCS3, SOST, SOX12, SP6, SPATA18, SPATA19, SPATA20, SPATA24, SPATA25, SPATA31F1, SPATC1L, SPEG, SPHKAP, SPINK13, SPINK5, SPMAP2L, SPOCK1, SPON1, SPRR2F, SPRY2, SPRY4, SPSB4,
SPTB, SPTBN2, SPTBN5, SPX, SRGAP2D, SRL, SRPX, SSC4D, SSPN, SSPOP, SSR4P1, SSXP10, ST3GAL3, ST3GAL4, ST6GALNAC3, ST6GALNAC4, ST6GALNAC5, ST8SIA2, STAC, STARD4, STBD1, STC2, STK26, STK39, STON1,
STON1-GTF2A1L, STOX2, STRA6, STRIP2, STRN, STUM, STX16-NPEPL1, SUGCT, SULF1, SULT1E1, SUSD5, SVEP1, SVIL, SVIL2P, SYDE1, SYDE2, SYNDIG1, SYNGAP1, SYNGR3, SYNM, SYNPO, SYNPO2, SYNPO2L, SYNPR, SYPL2,
SYT10, SYT7, SYT9, SYTL5, TACR2, TAFA4, TAGLN, TANC1, TARDBPP2, TAS2R13, TAS2R15P, TAS2R19, TAS2R31, TAX1BP3, TBC1D16, TBC1D26, TBC1D4, TBCEL, TBKBP1, TBX10, TBX18, TBX2, TBX20, TBX3, TBX5,
TCAF1P1, TCAP, TCEA3, TCP10L, TDRP, TEAD1, TEAD2, TEAD3, TEAD4, TECRL, TECTA, TEKT5, TENM2, TENM3, TENM4, TENT5B, TET1, TEX101, TEX22, TFPI2, TGFB1I1, TGFB2, TGFB3, TGM2, THA1P,
THAP10, THBS4, THSD4, TIMM9P2, TIMP3, TJP1, TLCD4, TLCD4-RWDD3, TLE2, TLE6, TLL1, TLN2, TLX1, TM6SF2, TM7SF2, TMCO5B, TMED7-TICAM2, TMEFF1, TMEM117, TMEM129, TMEM132A, TMEM139, TMEM141, TMEM163, TMEM178A,
TMEM179, TMEM183AP1, TMEM185A, TMEM198, TMEM200B, TMEM200C, TMEM201, TMEM215, TMEM221, TMEM240, TMEM255A, TMEM38A, TMEM47, TMEM51, TMEM63B, TMEM72, TMEM74, TMEM74B, TMEM88, TMEM98, TMOD1, TMTC1, TMTC2, TMX2-CTNND1, TMX2P1,
TNFRSF12A, TNFRSF13B, TNFRSF19, TNMD, TNNC1, TNNI1, TNNI3, TNNI3K, TNNT1, TNNT2, TNRC18P1, TNS1, TOB2P1, TOM1L2, TP53I11, TP53I3, TP53INP2, TPM1, TPM2, TPMTP2, TPRN, TRABD2B, TRAM1L1, TRBV26OR9-2, TRDN,
TRH, TRIB1, TRIM17, TRIM24, TRIM26BP, TRIM54, TRIM55, TRIM63, TRIM71, TRL-AAG2-3, TRO, TRPC1, TRPC3, TRPC4, TSPAN11, TSPAN12, TSPAN15, TSPAN18, TSPAN2, TSPAN9, TSPEAR, TSSK1B, TSSK5P, TTC23L, TTC36,
TTLL1, TTN, TUB, TUBB6, TUSC3, TWIST1, TXLNB, TXNRD3, TYRO3P, TYRP1, UACA, UBE2CP1, UBE2E2, UBE2F-SCLY, UBE2FP3, UBQLNL, UBR3, UCN, UCN2, UFSP1, UGT3A2, ULBP3, UNC13B, UNC45B, UNC5B,
UNC5C, UNCX, UPK2, USH1G, USH2A, USP13, USP2, USP28, USP35, UTS2R, VANGL2, VASH1, VASN, VAT1L, VAV2, VCAM1, VCAN, VCL, VCX3B, VEGFA, VEGFB, VEGFC, VGLL1, VLDLR, VN1R107P,
VN1R108P, VN1R83P, VPS26BP1, VPS37D, VSIG10L, VSTM2L, VTCN1, VTN, VWA8, VWC2, VWDE, WASF3, WDR86, WDR88, WFIKKN1, WFS1, WLS, WNK2, WNT11, WNT2, WNT5A, WNT5B, WNT6, WT1, WWC2,
XAGE2, XIRP1, XIRP2, XK, XKRX, XPO4, XPO6P1, XPR1, XRCC4, XXYLT1, YAP1, YBX2, YJEFN3, YPEL2, YPEL4, ZBBX, ZBED8, ZBTB12, ZBTB22, ZBTB39, ZBTB42, ZBTB46, ZBTB47, ZBTB5, ZC4H2,
ZCCHC12, ZCCHC24, ZDBF2, ZDHHC1, ZDHHC11, ZFHX2, ZFPM1, ZFPM2, ZFYVE9, ZKSCAN2, ZKSCAN8P1, ZMAT4, ZNF112, ZNF185, ZNF204P, ZNF205, ZNF214, ZNF219, ZNF256, ZNF287, ZNF29P, ZNF324B, ZNF35, ZNF358, ZNF385B,
ZNF423, ZNF436, ZNF449, ZNF467, ZNF469, ZNF48, ZNF491, ZNF503, ZNF511-PRAP1, ZNF512B, ZNF521, ZNF602P, ZNF603P, ZNF608, ZNF629, ZNF653, ZNF658B, ZNF697, ZNF703, ZNF704, ZNF710, ZNF736P9Y, ZNF75BP, ZNF768, ZNF777,
ZNF784, ZNF805, ZNF833P, ZNF837, ZNF853, ZNF887P, ZNRF2P1, ZNRF2P2, ZNRF3, ZSCAN1, ZSCAN23, ZSWIM5

Set: CARDIAC MUSCLE FIBER
